Organism: Rattus norvegicus
Source: Gene Ontology annotations
Aspect: biological process
Evidence codes: IBA biological aspect of ancestor; IDA direct assay; IEA electronic annotation; IGI genetic interaction; IMP mutant phenotype; ISO sequence orthology; ISS sequence or structural similarity

Genes annotated directly (32):
- Mtor (mechanistic target of rapamycin kinase): involved in, IMP PMID:19576187
- Ptk2b (protein tyrosine kinase 2 beta): involved in, IMP PMID:21926342
- Hrh1 (histamine receptor H 1): involved in, IDA PMID:12419527
- Ddah1 (dimethylarginine dimethylaminohydrolase 1): involved in, IMP PMID:12237779; IBA; IEA; ISO
- Aox1 (aldehyde oxidase 1): involved in, IDA PMID:19801639
- Ifng (interferon gamma): acts upstream of or within, ISO | involved in, ISO
- Jak1 (Janus kinase 1): involved in, IEA
- Smpd3 (sphingomyelin phosphodiesterase 3): involved in, IMP PMID:14720208
- Trpv1 (transient receptor potential cation channel, subfamily V, member 1): involved in, IMP PMID:16081483
- Itgb2 (integrin subunit beta 2): involved in, IMP PMID:9062344
- Stat4 (signal transducer and activator of transcription 4): involved in, IMP PMID:22788969
- Agt (angiotensinogen): involved in, IDA PMID:17616753
- Klf2 (KLF transcription factor 2): acts upstream of, ISO
- Hsp90aa1 (heat shock protein 90 alpha family class A member 1): involved in, ISS; IEA; ISO
- Smad3 (SMAD family member 3): involved in, IGI with RNAcentral:URS0000554A4F_10116 (occurs in lung) PMID:27038547; IEA; ISO
- Cpeb1 (cytoplasmic polyadenylation element binding protein 1): involved in, IMP PMID:21620800
- Tlr5 (toll-like receptor 5): involved in, IDA PMID:16973131
- Jak3 (Janus kinase 3): involved in, IMP PMID:22788969; IEA
- Il6 (interleukin 6): involved in, IDA PMID:15845578
- Ptgs2 (prostaglandin-endoperoxide synthase 2): involved in, IMP PMID:9630216
- Stat1 (signal transducer and activator of transcription 1): involved in, IMP PMID:22788969
- Mir29b2 (microRNA 29b-2): involved in, IMP PMID:29374012
- Aif1 (allograft inflammatory factor 1): involved in, IDA PMID:16157606; IMP PMID:16157606
- Mir29b1 (microRNA 29b-1): involved in, IMP PMID:29374012
- Jak2 (Janus kinase 2): involved in, IMP PMID:12595539; IEA
- Crp (C-reactive protein): involved in, IDA PMID:9767445
- Akt2 (AKT serine/threonine kinase 2): involved in, IMP PMID:18335029
- Mir99b (microRNA 99b): acts upstream of, ISO | involved in, ISO
- Dnm2 (dynamin 2): involved in, IMP PMID:16973909
- Tlr4 (toll-like receptor 4): acts upstream of or within, ISO | involved in, ISO
- Icam1 (intercellular adhesion molecule 1): involved in, IMP PMID:9062344
- Mir29b-3 (microRNA mir-29b-3): involved in, IMP PMID:29374012

Genes annotated directly: involved in, IEA; ISO (5):
Agxt2, Klf4, Tlr6, Ass1, Tnf

Genes annotated directly: involved in, ISS; ISO (4):
Nfatc3, Clu, Asl, Esr1

Genes annotated directly: involved in, ISO (13):
LOC134486712, Akt1, Apoe, Cd36l1, Cd36, Mir181b2, App, Clec7a, Mir181a2, Mir181a-1, Mir181b1, Insr, Il1b

Genes annotated directly: acts upstream of or within, ISO (6):
Ptx3, Pik3cb, Ticam1, Klrk1, Sod2, Tlr2

GO term: positive regulation of nitric oxide biosynthetic process
Any process that activates or increases the frequency, rate or extent of the chemical reactions and pathways resulting in the formation of nitric oxide.
Identifier: GO:0045429
Synonyms: positive regulation of nitric oxide anabolism; positive regulation of nitric oxide biosynthesis; positive regulation of nitric oxide formation; positive regulation of nitric oxide synthesis; up regulation of nitric oxide biosynthetic process; up-regulation of nitric oxide biosynthetic process
Parent terms: is a positive regulation of biosynthetic process; is a regulation of nitric oxide biosynthetic process
Regulates: positively regulates nitric oxide biosynthetic process
